Organism: Xenopus laevis
Source: Alliance of Genome Resources disease annotations
Evidence codes: IEA electronic annotation

Associated genes (2):
- pitx2.S (paired like homeodomain 2 S homeolog): implicated via orthology, IEA based on PITX2 (Hsa)
- pitx2.L (paired like homeodomain 2 L homeolog): implicated via orthology, IEA based on PITX2 (Hsa)

Disease: ring dermoid of cornea
A corneal disease characterized by annular limbal dermoids with corneal and conjunctival extension that has material basis in heterozygous mutation in the PITX2 gene on chromosome 4q25.
Identifier: DOID:0111548
Synonyms: bilateral, annular limbal dermoids with corneal and conjunctival extension; RDC; ring dermoid syndrome
Parent terms: is a autosomal dominant disease; is a corneal disease; is a dermoid cyst; is a conjunctival disease
